# chylomicron

Organism: Homo sapiens
Source: Harmonizome dataset GO Cellular Component Annotations 2023
Set type: cellular component
Association: gene-cellular component associations from curated gene annotations
Measurement: association by literature curation

A large lipoprotein particle (diameter 75-1200 nm) composed of a central core of triglycerides and cholesterol surrounded by a protein-phospholipid coating. The proteins include one molecule of apolipoprotein B-48 and may include a variety of apolipoproteins, including APOAs, APOCs and APOE. Chylomicrons are found in blood or lymph and carry lipids from the intestines into other body tissues. (Gene Ontology, GO_0042627)

Genes (9):
- APOA2 (apolipoprotein A2)
- APOA4 (apolipoprotein A4)
- APOA5 (apolipoprotein A5)
- APOB (apolipoprotein B)
- APOC1 (apolipoprotein C1)
- APOC2 (apolipoprotein C2)
- APOC3 (apolipoprotein C3)
- APOE (apolipoprotein E)
- APOH (apolipoprotein H)

Link: http://amigo.geneontology.org/amigo/term/GO:0042627
